pantothenate transmembrane transporter activity
Saccharomyces cerevisiae S288C, Gene Ontology annotations

Enables the directed movement of pantothenate across a membrane. Pantothenate is the anion of pantothenic acid, the amide of beta-alanine and pantoic acid; it is a B complex vitamin that is a constituent of coenzyme A and is distributed ubiquitously in foods.

Identifier: GO:0015233
Synonyms: vitamin B5 transmembrane transporter activity
Parent terms: is a monocarboxylic acid transmembrane transporter activity; is a modified amino acid transmembrane transporter activity; is a vitamin transmembrane transporter activity
Aspect: molecular function
Evidence codes: IBA biological aspect of ancestor; IMP mutant phenotype

Genes annotated directly (1):
- FEN2 (Fen2p): enables, IMP PMID:10373490; IBA
